# CDK11A

Organism: Homo sapiens
Source: Enrichr library BioPlex 2017
Set type: proteins that physically interact with the named protein or belong to its complex
Resource: http://bioplex.hms.harvard.edu/

Genes (12):
CCNL2, CCT2, CCT3, CCT4, CCT6A, CCT6B, CDC37, FKBP5, HSP90AA1, HSP90AA5P, HSP90AB1, HSP90AB3P
